Lymphocyte, Undefined, Melanoma
Mus musculus, CellMarker 2.0

Cell Ontology: CL:0000542
Papers: Low-dose targeted radionuclide therapy renders immunologically cold tumors responsive to immune checkpoint blockade. Science translational medicine 2021 (PMID 34261797)
Tissue: Undefined
Condition: Melanoma

Marker genes (1):
- Cd3e (CD3 antigen, epsilon polypeptide): reported as CD3; experiment (PMID 34261797)
